# protein demethylase activity

Organism: Macaca mulatta
Source: Gene Ontology annotations
Aspect: molecular function
Evidence codes: IBA biological aspect of ancestor; IEA electronic annotation

Catalysis of the removal of a methyl group from a protein.

Genes annotated directly (1):
- RSBN1L (round spermatid basic protein 1 like): enables, IBA

Genes annotated directly: enables, IEA (4):
JMJD1C, JMJD6, KDM1A, RIOX1

Further genes annotated to more specific terms (27):
A0A1D5QI20, A0A5F7ZXV8, HR, KDM1B, KDM2A, KDM2B, KDM3A, KDM3B, KDM4A, KDM4B, KDM4C, KDM4D, KDM5A, KDM5B, KDM5C, KDM5D, KDM6A, KDM6B, KDM7A, KDM8, PHF2, PHF8, RAD23A, RAD23B, RIOX2,
RSBN1, UTY

Identifier: GO:0140457
Parent terms: is a demethylase activity; is a catalytic activity, acting on a protein
Child terms with annotated genes: histone demethylase activity (31)
